# oxidoreductase activity, acting on paired donors, with incorporation or reduction of molecular oxygen, reduced pteridine as one donor, and incorporation of one atom of oxygen

Organism: Homo sapiens
Source: Gene Ontology annotations
Aspect: molecular function
Evidence codes: IEA electronic annotation

Catalysis of an oxidation-reduction (redox) reaction in which hydrogen or electrons are transferred from reduced pteridine and one other donor, and one atom of oxygen is incorporated into one donor.

Genes annotated directly: enables, IEA (5):
- MT-RNR2 (mitochondrially encoded 16S RNA)
- PAH (phenylalanine hydroxylase)
- TH (tyrosine hydroxylase)
- TPH1 (tryptophan hydroxylase 1)
- TPH2 (tryptophan hydroxylase 2)

Further genes annotated to more specific terms (2):
- AGMO (alkylglycerol monooxygenase)
- PCBD1 (pterin-4 alpha-carbinolamine dehydratase 1)

Identifier: GO:0016714
Parent terms: is a monooxygenase activity; is a oxidoreductase activity, acting on paired donors, with incorporation or reduction of molecular oxygen
Child terms with annotated genes: phenylalanine 4-monooxygenase activity (2); tryptophan 5-monooxygenase activity (2); tyrosine 3-monooxygenase activity (1); glyceryl-ether monooxygenase activity (1)
